Cachexia
Homo sapiens, Enrichr library DisGeNET

Set type: genes associated with a disease
Resource: https://www.disgenet.org

Genes (152):
CDC73, IL10, MT-TH, ARHGDIB, TGFB1, TYMP, GDF15, COL6A3, PRKN, IL1A, COL6A1, PNPLA2, PLA2G6, INHBA, LIPE, ANGPTL4, CD68, SLC39A4, IL15, SOCS3, GHSR, CDH6, CD27, RRM2B, PLK4,
IL6, PTHLH, HNF4A, PYY, PCNT, MSTN, STAT5A, CUL4B, LEP, TRAF6, LIF, PARP2, SLC9A6, RPS27A, CXCL8, MT-CO2, MT-TW, TLR9, MUL1, FASN, CEP152, POLG, IL1RN, IL13, BMS1,
AKT1, TTR, IL1B, MT-TS1, AZGP1, ALB, ERCC5, FGF23, GHRL, SELP, VCP, MT-CO1, VEGFA, TSC22D1, MIR378A, TNFRSF1A, TRIM63, MT-TS2, UCP1, HES1, MT-CO3, CPAP, IGFBP3, TRAIP, IGF1,
BRD2, RMC1, COL12A1, SSAV1, COL6A2, TGFA, PECAM1, ERCC3, MT-ND5, MAFB, MT-ND4, ZFP36, TAFAZZIN, ACVR2B, CIDEA, CCL2, STAT3, CNTF, ADAMTS13, ADRB1, UCP2, CBLL2, DCD, PAX7, MT-TQ,
NMU, NBN, ATR, TLR4, EGFR, EGR1, APEH, TRIM37, MIR483, MT-TL1, TSC22D4, PTGS2, CENPE, NALCN, LPL, KITLG, BDNF, MECP2, NOS2, FBXO32, NFKBIA, UBC, SH3BP4, SLC25A1, TRPV4,
MC4R, LIPA, SLC6A8, RBBP8, PTEN, MT-TF, CASP3, MT-ND6, MT-TV, TLR7, LPIN2, VDR, MDK, ATF7IP, MT-ND1, ERCC2, TNF, ERCC4, MC3R, PEG3, SUCLA2, MYOG, ACACA, ATRIP, INSR,
CRP, NFKB1
